# G1 DNA damage checkpoint

Organism: Homo sapiens
Source: miEAA, miRPathDB GO Biological process mature

microRNAs (61):
hsa-miR-106b-5p hsa-miR-125b-5p hsa-miR-30a-5p hsa-miR-328-5p hsa-miR-106a-5p hsa-miR-5003-5p hsa-miR-4472 hsa-miR-148a-3p hsa-miR-935 hsa-miR-25-3p hsa-miR-212-3p hsa-miR-125a-5p hsa-miR-93-5p hsa-miR-595 hsa-miR-202-3p hsa-miR-17-5p hsa-miR-182-5p hsa-miR-574-3p hsa-miR-19a-3p hsa-miR-18a-5p hsa-miR-6885-5p hsa-let-7a-3p hsa-miR-6887-5p hsa-miR-6755-5p hsa-miR-1207-5p
hsa-miR-96-5p hsa-miR-92a-3p hsa-miR-152-3p hsa-miR-130b-3p hsa-miR-410-3p hsa-miR-20b-5p hsa-miR-185-5p hsa-miR-663a hsa-miR-519d-3p hsa-miR-203a-5p hsa-miR-200c-3p hsa-miR-19b-3p hsa-miR-4763-3p hsa-miR-20a-5p hsa-miR-486-3p hsa-miR-449a hsa-miR-3659 hsa-miR-223-3p hsa-miR-4716-3p hsa-miR-367-3p hsa-miR-29a-3p hsa-miR-4428 hsa-miR-95-3p hsa-miR-34c-5p hsa-miR-9-5p
hsa-miR-572 hsa-miR-6740-5p hsa-miR-6805-5p hsa-miR-6798-5p hsa-miR-363-3p hsa-miR-376c-3p hsa-miR-98-5p hsa-miR-27a-3p hsa-miR-92b-3p hsa-miR-4447 hsa-miR-34a-5p
